abnormal vascular plexus formation
Mus musculus, Mouse Genome Informatics, Mammalian Phenotype annotations of single-gene genotypes

any anomaly in the development of a vascular network formed by frequent anastomoses between the blood vessels

Identifier: MP:0013925
Parent terms: is a abnormal vascular development

Genes whose perturbation gives this phenotype (4):
- Sh3pxd2a (SH3 and PX domains 2A): Sh3pxd2a<tm1b(EUCOMM)Wtsi>/Sh3pxd2a<tm1b(EUCOMM)Wtsi>
- Lrp5 (low density lipoprotein receptor-related protein 5): Lrp5<tm1Dgen>/Lrp5<tm1Dgen> PMID:27524797
- Pkn2 (protein kinase N2): Pkn2<tm1a(KOMP)Wtsi>/Pkn2<tm1a(KOMP)Wtsi> PMID:26774483
- Setd5 (SET domain containing 5): Setd5<tm1.1Mgn>/Setd5<tm1.1Mgn> PMID:27864380
